# PML body

Organism: Danio rerio
Source: Gene Ontology annotations
Aspect: cellular component
Evidence codes: IBA biological aspect of ancestor; IEA electronic annotation; ISS sequence or structural similarity

A class of nuclear body; they react against SP100 auto-antibodies (PML, promyelocytic leukemia); cells typically contain 10-30 PML bodies per nucleus; alterations in the localization of PML bodies occurs after viral infection.

Genes annotated directly (9):
- casp8ap2 (caspase 8 associated protein 2): is active in, IBA | located in, IEA
- chfr (checkpoint with forkhead and ring finger domains, E3 ubiquitin protein ligase): located in, ISS; IEA
- daxx (death domain associated protein): located in, ISS; IEA
- hipk3b (homeodomain interacting protein kinase 3b): is active in, IBA
- lrch4 (leucine-rich repeats and calponin homology (CH) domain containing 4): is active in, IBA
- n4bp1 (nedd4 binding protein 1): is active in, IBA | located in, ISS; IEA
- sumo1 (small ubiquitin like modifier 1): colocalizes with, IBA | located in, IEA
- tdp2a (tyrosyl-DNA phosphodiesterase 2a): is active in, IBA | located in, IEA
- tdp2b (tyrosyl-DNA phosphodiesterase 2b): is active in, IBA | located in, ISS; IEA

Genes annotated directly: located in, IEA (19):
- tenm2a (teneurin transmembrane protein 2a)
- ptenb (phosphatase and tensin homolog B)
- gcna (germ cell nuclear acidic peptidase)
- usp7 (ubiquitin specific peptidase 7 (herpes virus-associated))
- rnf111 (ring finger protein 111)
- tenm2b (teneurin transmembrane protein 2b)
- mtor (mechanistic target of rapamycin kinase)
- patl1 (PAT1 homolog 1, processing body mRNA decay factor)
- cdk9 (cyclin dependent kinase 9)
- nbn (nibrin)
- ppargc1a (peroxisome proliferator-activated receptor gamma, coactivator 1 alpha)
- hmbox1b (homeobox containing 1 b)
- sumo3a (small ubiquitin like modifier 3a)
- mapk7 (mitogen-activated protein kinase 7)
- rpa1 (replication protein A1)
- rfwd3 (ring finger and WD repeat domain 3)
- hmbox1a (homeobox containing 1a)
- ptena (phosphatase and tensin homolog A)
- sumo3b (small ubiquitin like modifier 3b)

Identifier: GO:0016605
Synonyms: ND10; PML NB; PML nuclear body
Parent terms: is a nuclear body
